Relations of Homo sapiens CRB1 in curated interaction databases, through Pathway Commons

CRB1 interacts with ADGRG2 (HPRD) [PMID 15174051]; ADRA1B (HPRD) [PMID 15174051]; AGA (HPRD) [PMID 15174051]; AHSG (HPRD) [PMID 15174051]; ALB (IntAct/BioGRID/HPRD) [PMID 15174051]; AMPD3 (HPRD) [PMID 15174051]; AP1M1 (HPRD) [PMID 15174051]; AP4E1 (HPRD) [PMID 15174051]; APOA1 (HPRD) [PMID 15174051]; APOA2 (HPRD) [PMID 15174051]; APOA4 (HPRD) [PMID 15174051]; APOC1 (HPRD) [PMID 15174051]; APOC2 (HPRD) [PMID 15174051]; APOC3 (HPRD) [PMID 15174051]; APOE (HPRD) [PMID 15174051]; ATM (HPRD) [PMID 15174051]; BBC3 (HPRD) [PMID 15174051]; C1QBP (IntAct) [PMID 26184334]; CABLES1 (HPRD) [PMID 15174051]; CAMTA1 (HPRD) [PMID 15174051]; CD2BP2 (IntAct) [PMID 17353931]; CDC45 (HPRD) [PMID 15174051]; CDCP1 (HPRD) [PMID 15174051]; CEP44 (HPRD) [PMID 15174051]; CFB (HPRD) [PMID 15174051].
CRB1 interacts with CFD (HPRD) [PMID 15174051]; CFH (HPRD) [PMID 15174051]; CHKB (HPRD) [PMID 15174051]; CLCA2 (HPRD) [PMID 15174051]; CNOT1 (HPRD) [PMID 15174051]; CROT (HPRD) [PMID 15174051]; CST3 (HPRD) [PMID 15174051]; CTSL (HPRD) [PMID 15174051]; DCD (HPRD) [PMID 15174051]; DCP1B (IntAct) [PMID 26184334]; DDX39A (BioGRID) [PMID 32393512]; DDX56 (IntAct) [PMID 17353931]; DDX6 (IntAct) [PMID 26184334]; DERL1 (HPRD) [PMID 15174051]; DGKG (HPRD) [PMID 15174051]; DHX9 (IntAct) [PMID 26184334]; DICER1 (HPRD) [PMID 15174051]; DMD (HPRD) [PMID 15174051]; EDC3 (IntAct) [PMID 26184334]; EIF4ENIF1 (IntAct) [PMID 26184334]; EPB41L4B (IntAct) [PMID 17920587]; EPB41L5 (IntAct/BioGRID) [PMID 17920587, 31462741]; EXT2 (IntAct/BioGRID) [PMID 17353931]; F2 (HPRD) [PMID 15174051]; F7 (HPRD) [PMID 15174051].
CRB1 interacts with FGA (HPRD) [PMID 15174051]; FLG2 (IntAct) [PMID 26184334]; FN1 (HPRD) [PMID 15174051]; FXR2 (IntAct) [PMID 26184334]; G3BP1 (IntAct) [PMID 26184334]; G3BP2 (IntAct) [PMID 26184334]; GABBR1 (HPRD) [PMID 15174051]; GARIN5B (HPRD) [PMID 15174051]; GCN1 (HPRD) [PMID 15174051]; GFAP (HPRD) [PMID 15174051]; GJC2 (HPRD) [PMID 15174051]; GRAP2 (HPRD) [PMID 15174051]; GSN (HPRD) [PMID 15174051]; HNRNPA1 (IntAct) [PMID 26184334]; HNRNPA2B1 (IntAct) [PMID 26184334]; HNRNPA3 (IntAct) [PMID 26184334]; HP (HPRD) [PMID 15174051]; HPX (HPRD) [PMID 15174051]; IGDCC4 (HPRD) [PMID 15174051]; IGHG1 (HPRD) [PMID 15174051]; IGKC (HPRD) [PMID 15174051]; ITGA2 (HPRD) [PMID 15174051]; ITGB5 (HPRD) [PMID 15174051]; ITIH1 (HPRD) [PMID 15174051]; JARID2 (HPRD) [PMID 15174051].
CRB1 interacts with KCNMA1 (HPRD) [PMID 15174051]; KLK3 (HPRD) [PMID 15174051]; KRT1 (HPRD) [PMID 15174051]; KRT10 (HPRD) [PMID 15174051]; KRT13 (HPRD) [PMID 15174051]; KRT14 (HPRD) [PMID 15174051]; KRT16 (HPRD) [PMID 15174051]; KRT5 (HPRD) [PMID 15174051]; KRT6A (HPRD) [PMID 15174051]; KRT6B (HPRD) [PMID 15174051]; KRT9 (HPRD) [PMID 15174051]; LAT (HPRD) [PMID 15174051]; LDB3 (HPRD) [PMID 15174051]; LSM12 (IntAct) [PMID 26184334]; LSM14A (IntAct) [PMID 26184334]; LSM14B (IntAct) [PMID 26184334]; LSM2 (IntAct) [PMID 26184334]; MCRIP2 (IntAct) [PMID 26184334]; MIA2 (HPRD) [PMID 15174051]; MIB1 (BioGRID) [PMID 31462741]; MPP4 (IntAct) [PMID 15914641]; MSN (IntAct) [PMID 17920587]; MYL4 (HPRD) [PMID 15174051]; NCOA3 (HPRD) [PMID 15174051]; NLRC4 (HPRD) [PMID 15174051].
CRB1 interacts with NPHS1 (HPRD) [PMID 15174051]; OBSL1 (HPRD) [PMID 15174051]; OR2T6 (HPRD) [PMID 15174051]; OR3A2 (HPRD) [PMID 15174051]; OR8D2 (HPRD) [PMID 15174051]; PABPC1 (IntAct) [PMID 26184334]; PABPC3 (IntAct) [PMID 26184334]; PALB2 (HPRD) [PMID 15174051]; PALS1 (IntAct/HPRD) [PMID 11927608, 15914641, 17920587, 33758649]; PATJ (IntAct/HPRD) [PMID 11927608]; PATL1 (IntAct) [PMID 26184334]; PCDH1 (HPRD) [PMID 15174051]; PCED1B (HPRD) [PMID 15174051]; PDE4B (HPRD) [PMID 15174051]; PDZRN4 (HPRD) [PMID 15174051]; PEG3 (HPRD) [PMID 15174051]; PF4V1 (HPRD) [PMID 15174051]; PLA2G4F (HPRD) [PMID 15174051]; PLAG1 (HPRD) [PMID 15174051]; POU6F2 (HPRD) [PMID 15174051]; PPBP (HPRD) [PMID 15174051]; PRG4 (HPRD) [PMID 15174051]; PRKAR1A (IntAct) [PMID 17353931]; PRPF31 (IntAct) [PMID 26184334]; PRSS3 (HPRD) [PMID 15174051].
CRB1 interacts with PSMD13 (IntAct/BioGRID) [PMID 17353931]; QTRT2 (HPRD) [PMID 15174051]; RANBP2 (HPRD) [PMID 15174051]; RANBP3 (HPRD) [PMID 15174051]; RESF1 (HPRD) [PMID 15174051]; RLF (HPRD) [PMID 15174051]; RPL12 (IntAct) [PMID 26184334]; RPL22 (IntAct) [PMID 26184334]; RPL29 (IntAct) [PMID 26184334]; RPLP0 (IntAct) [PMID 26184334]; RPS13 (IntAct) [PMID 26184334]; RPS18 (IntAct) [PMID 26184334]; RPS3 (IntAct) [PMID 26184334]; RPS4X (IntAct) [PMID 26184334]; RPS8 (IntAct) [PMID 26184334]; RYR2 (HPRD) [PMID 15174051]; SACS (HPRD) [PMID 15174051]; SCAF1 (HPRD) [PMID 15174051]; SCN5A (HPRD) [PMID 15174051]; SEC61B (HPRD) [PMID 15174051]; SEMA6C (HPRD) [PMID 15174051]; SERPING1 (HPRD) [PMID 15174051]; SETX (HPRD) [PMID 15174051]; SFPQ (IntAct) [PMID 26184334]; SGO2 (HPRD) [PMID 15174051].
CRB1 interacts with SH3BP5 (HPRD) [PMID 15174051]; SLA2 (HPRD) [PMID 15174051]; SLC1A5 (HPRD) [PMID 15174051]; SLC25A13 (HPRD) [PMID 15174051]; SLC9A8 (HPRD) [PMID 15174051]; SNRPD3 (IntAct) [PMID 26184334]; SORBS3 (HPRD) [PMID 15174051]; SPAST (HPRD) [PMID 15174051]; SPATA31A7 (HPRD) [PMID 15174051]; SRSF1 (IntAct) [PMID 26184334]; ST13 (HPRD) [PMID 15174051]; THRAP3 (HPRD) [PMID 15174051]; TIAM1 (HPRD) [PMID 15174051]; TLN2 (HPRD) [PMID 15174051]; TMEM115 (HPRD) [PMID 15174051]; TRAPPC11 (HPRD) [PMID 15174051]; TRIM23 (BioGRID) [PMID 35844135]; TSC22D1 (IntAct/HPRD) [PMID 15174051, 17353931]; TTN (HPRD) [PMID 15174051]; TTPAL (HPRD) [PMID 15174051]; TTR (HPRD) [PMID 15174051]; YBX1 (IntAct) [PMID 26184334]; YWHAE (IntAct) [PMID 26184334]; YWHAG (IntAct) [PMID 26184334]; ZNF232 (HPRD) [PMID 15174051].
CRB1 interacts with ZNF292 (HPRD) [PMID 15174051].
CRB1 is in a complex with MPP4 (CORUM) [PMID 15914641]; PALS1 (IntAct/CORUM) [PMID 11927608, 14681455, 15914641, 28424578, 32411799]; PATJ (IntAct/CORUM) [PMID 11927608, 14681455, 28424578, 32411799].